GO term: proline transport
Species: Pseudomonas aeruginosa PAO1
Database: Gene Ontology annotations
Description: The directed movement of proline, pyrrolidine-2-carboxylic acid, into, out of or within a cell, or between cells, by means of some agent such as a transporter or pore.
Identifier: GO:0015824
Parent terms: is a neutral amino acid transport; is a L-amino acid transport
Aspect: biological process
Evidence codes: IBA biological aspect of ancestor; IEA electronic annotation

Genes annotated directly (1):
- putP (sodium/proline symporter PutP): involved in, IEA; IBA
